microRNA set: chromatin organization (GO:0006325)
Species: Gallus gallus
Database: miEAA, GO Annotations indirect mature

microRNAs (1):
- gga-miR-365-3p
